Compound: MOFAROTENE
Species: Homo sapiens
Database: Probes & Drugs

Targets (6):
- RARB (retinoic acid receptor beta): modulator; drug target
- RXRB (retinoid X receptor beta): modulator; drug target
- RXRA (retinoid X receptor alpha): modulator; drug target
- RXRG (retinoid X receptor gamma): modulator; drug target
- RARA (retinoic acid receptor alpha): modulator; drug target
- RARG (retinoic acid receptor gamma): modulator; drug target
